microRNA set: mitogen-activated protein kinase kinase binding (GO:0031434)
Species: Homo sapiens
Database: miEAA, GO Annotations indirect mature

microRNAs (225):
hsa-miR-373-5p, hsa-let-7c-5p, hsa-miR-99a-5p, hsa-miR-942-5p, hsa-miR-98-5p, hsa-miR-6859-5p, hsa-miR-548d-3p, hsa-miR-6886-3p, hsa-miR-3191-3p, hsa-miR-8089, hsa-miR-2276-5p, hsa-miR-491-5p, hsa-miR-6892-3p, hsa-miR-331-3p, hsa-miR-5000-5p, hsa-miR-877-3p, hsa-miR-3202, hsa-miR-3916, hsa-miR-335-5p, hsa-miR-6766-5p, hsa-miR-4667-5p, hsa-miR-1287-3p, hsa-miR-6871-5p, hsa-miR-1229-5p, hsa-miR-4482-3p,
hsa-miR-4516, hsa-miR-873-5p, hsa-miR-6770-5p, hsa-miR-1297, hsa-miR-92a-3p, hsa-miR-219a-5p, hsa-miR-4277, hsa-miR-520h, hsa-miR-6756-5p, hsa-miR-224-5p, hsa-miR-5706, hsa-miR-605-3p, hsa-miR-4525, hsa-miR-1237-3p, hsa-miR-616-5p, hsa-miR-3921, hsa-miR-4678, hsa-miR-1827, hsa-miR-6721-5p, hsa-miR-3132, hsa-miR-7111-5p, hsa-miR-8065, hsa-miR-192-5p, hsa-miR-6805-3p, hsa-miR-6874-3p,
hsa-miR-197-5p, hsa-miR-26b-5p, hsa-miR-4303, hsa-miR-940, hsa-miR-520g-3p, hsa-miR-520d-5p, hsa-let-7c-3p, hsa-miR-4722-5p, hsa-miR-6893-5p, hsa-miR-18a-3p, hsa-miR-759, hsa-miR-6779-5p, hsa-miR-3125, hsa-let-7b-5p, hsa-miR-5691, hsa-miR-8057, hsa-miR-24-3p, hsa-miR-3163, hsa-miR-6748-5p, hsa-miR-6749-3p, hsa-miR-4723-5p, hsa-miR-4748, hsa-miR-6744-3p, hsa-miR-30b-3p, hsa-miR-486-3p,
hsa-miR-122-5p, hsa-miR-3973, hsa-miR-655-5p, hsa-miR-140-5p, hsa-miR-6128, hsa-miR-4768-3p, hsa-miR-6854-5p, hsa-miR-4694-5p, hsa-miR-6086, hsa-miR-4768-5p, hsa-miR-3689b-3p, hsa-miR-5010-5p, hsa-miR-524-5p, hsa-miR-4483, hsa-miR-330-5p, hsa-miR-4426, hsa-miR-4464, hsa-miR-642a-5p, hsa-miR-548m, hsa-miR-363-5p, hsa-miR-875-3p, hsa-miR-372-5p, hsa-miR-1255b-5p, hsa-miR-101-3p, hsa-miR-215-5p,
hsa-miR-4257, hsa-miR-7159-3p, hsa-miR-2392, hsa-miR-324-5p, hsa-miR-887-5p, hsa-miR-744-5p, hsa-miR-1275, hsa-miR-3144-5p, hsa-miR-4665-5p, hsa-miR-200b-3p, hsa-miR-3194-3p, hsa-miR-548h-3p, hsa-miR-6731-5p, hsa-miR-6810-5p, hsa-miR-6788-5p, hsa-miR-96-5p, hsa-miR-4647, hsa-miR-6870-3p, hsa-miR-5090, hsa-miR-6745, hsa-miR-6842-5p, hsa-miR-6833-3p, hsa-miR-514b-5p, hsa-miR-32-5p, hsa-miR-4651,
hsa-miR-30c-1-3p, hsa-miR-5187-5p, hsa-miR-199a-5p, hsa-miR-608, hsa-miR-1299, hsa-miR-99b-5p, hsa-miR-548ac, hsa-miR-296-5p, hsa-miR-5006-5p, hsa-miR-3934-5p, hsa-miR-1277-5p, hsa-miR-371a-5p, hsa-miR-4284, hsa-miR-3689a-3p, hsa-miR-3658, hsa-miR-584-3p, hsa-miR-3679-5p, hsa-miR-200c-3p, hsa-miR-6880-3p, hsa-miR-8085, hsa-miR-6769b-5p, hsa-miR-1306-3p, hsa-miR-4447, hsa-miR-4755-3p, hsa-miR-484,
hsa-miR-7110-5p, hsa-miR-516b-5p, hsa-miR-493-3p, hsa-miR-6808-5p, hsa-miR-4700-5p, hsa-miR-6870-5p, hsa-miR-326, hsa-miR-331-5p, hsa-miR-5698, hsa-miR-3907, hsa-miR-511-5p, hsa-miR-31-5p, hsa-miR-4653-5p, hsa-miR-3670, hsa-miR-6507-5p, hsa-miR-4757-5p, hsa-miR-4733-5p, hsa-miR-4782-5p, hsa-miR-6769a-5p, hsa-miR-1199-5p, hsa-miR-6845-3p, hsa-miR-6780a-5p, hsa-miR-548z, hsa-miR-1255a, hsa-miR-6501-3p,
hsa-miR-4434, hsa-miR-6873-3p, hsa-miR-6732-5p, hsa-miR-769-5p, hsa-miR-106b-5p, hsa-miR-574-3p, hsa-miR-874-3p, hsa-miR-1293, hsa-miR-6742-5p, hsa-miR-4425, hsa-miR-4472, hsa-miR-4662b, hsa-miR-6775-5p, hsa-miR-6847-5p, hsa-miR-377-5p, hsa-miR-6852-3p, hsa-miR-338-3p, hsa-miR-6796-5p, hsa-miR-637, hsa-miR-6751-3p, hsa-miR-1185-5p, hsa-miR-6752-5p, hsa-miR-1273h-5p, hsa-miR-3151-5p, hsa-miR-4766-5p,
hsa-miR-30c-2-3p, hsa-miR-6878-5p, hsa-miR-548bb-3p, hsa-miR-92b-3p, hsa-miR-4320, hsa-miR-513c-5p, hsa-miR-625-5p, hsa-miR-7155-5p, hsa-miR-4302, hsa-miR-100-5p, hsa-miR-124-3p, hsa-miR-8485, hsa-miR-148b-5p, hsa-miR-4469, hsa-miR-3909, hsa-miR-4781-5p, hsa-miR-3605-5p, hsa-miR-5703, hsa-miR-371b-5p, hsa-miR-4652-5p, hsa-miR-449b-3p, hsa-miR-4533, hsa-miR-144-3p, hsa-miR-3689c, hsa-miR-199b-5p
